Organism: Bos taurus
Source: Gene Ontology annotations
Aspect: biological process
Evidence codes: IEA electronic annotation

Genes annotated directly: involved in, IEA (5):
- JAG1 (jagged canonical Notch ligand 1)
- TBX2 (T-box transcription factor 2)
- FOXH1 (forkhead box H1)
- PDGFRB (platelet derived growth factor receptor beta)
- HES1 (hes family bHLH transcription factor 1)

Further genes annotated to more specific terms (5):
PROX1, MYLK, ENG, ACVRL1, EFEMP2

GO term: aorta morphogenesis
The process in which the anatomical structures of an aorta are generated and organized. An aorta is an artery that carries blood from the heart to other parts of the body.
Identifier: GO:0035909
Parent terms: is a artery morphogenesis; part of aorta development
Child terms with annotated genes: ascending aorta morphogenesis (1); dorsal aorta morphogenesis (2); aorta smooth muscle tissue morphogenesis (3)
